# Prosthetic Joint Infection

Organism: Homo sapiens
Source: Harmonizome dataset DisGeNET Gene-Disease Associations
Set type: disease
Association: gene-disease associations curated from genetic association studies
Measurement: genetic association by data aggregation from genome-wide association and other genetic association studies

Genes (11):
ADA CAMP CRP ESR1 IL1B IL6 MBL2 SOSTDC1 TLR2 TLR4 TNF

Link: https://www.disgenet.org/browser/0/1/0/C0410808
